Organism: Homo sapiens
Source: Harmonizome dataset COSMIC Cell Line Gene Mutation Profiles
Set type: cell line
Association: gene-cell line associations by mutation of gene in cell line
Measurement: gene mutation by data aggregation

Genes (324):
AASDHPPT, ABCA4, ABCD4, ABCG2, ACAN, ACSS1, ADAM33, ADAMTS10, ADAMTS2, ADAMTS8, ADAMTSL1, ADGRL3, ADIG, ADRA1A, AGAP3, AGFG2, AKAP12, AKAP7, AKAP9, ALDH1A1, ALK, ANKLE1, ANKRD36C, ANO7, ANPEP,
APRT, ARHGAP35, ASCC3, ATP13A3, BBS2, BBS4, BCL2L11, BOD1L1, CACNA1C, CARD6, CCDC43, CCR10, CD177, CDCA7L, CEBPZ, CELF6, CFLAR, CGREF1, CHD6, CHEK2, CLASP2, CLCN6, CLDN18, CMKLR1, CNGA2,
CNTNAP3B, CNTNAP4, CREBBP, CRELD1, CRHR1, CROCC, CSMD1, CSMD3, CSPG4, CTNNAL1, DAAM2, DCBLD2, DCLRE1B, DDR1, DGKQ, DHRS7C, DLGAP2, DNAH6, DNAH7, DNAH9, DNAI2, DOCK3, DOCK9, DPP10, DTD1,
DUS3L, ECM2, EFCAB6, EGR4, ELK3, ELSPBP1, ENOPH1, EP400, EPB42, EPHA4, ERCC6L, ERGIC3, FAT3, FAT4, FGFR3, FGR, FHOD3, FLG, FNTB, FRAS1, FRG2C, FSD1L, FTH1P19, GAS2, GEMIN4,
GIMAP8, GJC2, GK, GNB2, GNPTAB, GOLGB1, GPR146, GPRIN2, GSTA2, H4C9, HAPLN3, HFM1, HHAT, HIVEP3, HLA-B, HSF2, HSPH1, HTRA2, HUWE1, ID1, IDH3B, IFIT1B, IL1RAP, IL6ST, INPP5D,
INTS8, ITGA10, JAML, KCNH6, KCNJ13, KCTD7, KIF25, KLHL31, KNL1, KRT13, KRT23, KSR2, LAMC1, LAPTM4B, LOXHD1, LRP5, LRRC8E, LRRD1, LSS, MAK16, MBNL3, MCC, MCM2, MCTP1, MDFI,
MED13, METTL5, MIA2, MMP17, MPP1, MROH2A, MROH7, MSLN, MTMR3, MUC16, MUC17, MUC4, MUC5AC, MUC5B, MXRA5, MYO18A, MYOC, N4BP3, NAA38, NAALAD2, NCAPD3, NCOR2, NPHP4, NPHS1, NRROS,
NSD1, NUDT5, NUP160, OAS2, OAS3, OLFML2B, OR1L6, OR4K15, OR51J1, OR8H3, OR8I2, OSGIN1, OSGIN2, OXTR, PARP4, PASK, PCDHA1, PCDHA10, PCDHA11, PCDHA12, PCDHA13, PCDHA2, PCDHA3, PCDHA4, PCDHA5,
PCDHA6, PCDHA7, PCDHA8, PCDHA9, PCDHAC1, PCDHAC2, PCDHB10, PCM1, PDIA4, PEAR1, PF4, PGLYRP3, PHF20L1, PHF21A, PINX1, PKHD1, PLA2R1, PLEKHG2, PLG, PLPP7, POLR1B, POM121L2, POTEJ, POU2F1, PPIP5K2,
PRAP1, PREX2, PROM2, PROX2, PSMC3, PTPN3, PWP2, RAB18, RAB2A, RAF1, RASAL1, REPIN1, RGPD3, RNF13, RNF151, RNF213, RNF43, ROCK1, SACK1B, SETD2, SEZ6L2, SGO1, SH2D3C, SH3BP2, SHPRH,
SLC12A2, SLC18A3, SLC28A1, SLC2A14, SLC33A1, SLC8A3, SMARCA2, SNX24, SOX7, SPATA6L, SPATS2, SRBD1, SRP72, SRPRA, ST14, ST7, STIM1, STK11, SV2B, SYNE1, SYNE3, SYT2, SYTL2, SYTL3, TADA2A,
TANGO6, TBC1D23, TCF25, TCF4, TDH, TEAD1, TG, THUMPD1, TMEM132A, TMEM92, TMX3, TNC, TNFRSF19, TNN, TNS3, TPCN1, TRIM23, TRPM2, TRPV1, TSC22D1, TTC31, TTLL9, TTN, TUBA1C, UBR4,
USH2A, USP2, USP42, UTRN, VHL, VPS13D, WT1-AS, WWC2, XPNPEP2, YTHDF1, ZBBX, ZBTB16, ZBTB4, ZC3H13, ZKSCAN2, ZMYND11, ZNF253, ZNF280C, ZNF395, ZNF493, ZNF512B, ZNF536, ZNF609, ZNF705G

Gene set: RCC-JF
cell line derived from kidney (Catalogue of Somatic Mutations In Cancer)
